oculomotor nucleus
Danio rerio, Alliance of Genome Resources curated wild-type expression

Identifier: ZFA:0000553
Synonyms: motor nucleus III; nIII
Parent terms: is a tegmental nucleus; part of tegmentum
Aspect: zebrafish anatomy

Genes expressed here (17):
- adra2a (adrenoceptor alpha 2A): (Adult, immunohistochemistry) PMID:18300261
- chata (choline O-acetyltransferase a): (Hatching:Long-pec, RNA in situ) PMID:32948826
- chatb (choline O-acetyltransferase b): (Segmentation:26+ somites, RNA in situ) PMID:32948826
- dre-mir-153a (microRNA 153a): (Larval:Day 5, RNA in situ) PMID:17711588
- isl1a (ISL LIM homeobox 1a): (Hatching:Long-pec, RNA in situ) PMID:20533356
- kiss1ra (KISS1 receptor a): (Adult, immunohistochemistry) PMID:31471710
- mdga2a (MAM domain containing glycosylphosphatidylinositol anchor 2a): (Hatching:Long-pec, RNA in situ) PMID:25572423; (Hatching:Long-pec, immunohistochemistry) PMID:25572423
- mir133b (microRNA 133b): (Adult, RNA in situ) PMID:21447094
- mtbl (metallothionein-B-like): (Adult, RNA in situ) PMID:26571427
- nes (nestin): (Larval:Days 21-29, RNA in situ) PMID:17651502
- olfm2a (olfactomedin 2a): (Segmentation:20-25 somites, RNA in situ) PMID:18037275; (Pharyngula:Prim-5, RNA in situ) PMID:18037275; 1 more
- pcdh19 (protocadherin 19): (Adult, RNA in situ) PMID:25612302
- phox2a (paired like homeobox 2A): (Segmentation:5-9 somites, RNA in situ) PMID:10595509; (Pharyngula:Prim-25, RNA in situ) PMID:10595509; 9 more
- phox2bb (paired like homeobox 2Bb): (Adult, RNA in situ) PMID:22473338; (Pharyngula:Prim-5, RNA in situ) PMID:10595509; 1 more
- rxfp3.2b (relaxin family peptide receptor 3.2b): (Larval:Day 4, RNA in situ) PMID:24147554
- tac1 (tachykinin precursor 1): (Adult, RNA in situ) PMID:22430310
- xgb (x globin): (Adult, immunohistochemistry) PMID:21949889
